Organism: Danio rerio
Source: ZFIN single-gene phenotypes, by affected structure or process
Aspect: zebrafish anatomy

Genes whose perturbation gives this phenotype (2):
- hoxc13a (homeobox C13a): (decreased length) hoxc13a<udc5/udc5> ZDB-PUB-240120-4; (mislocalised anteriorly) hoxc13a<udc5/udc5> ZDB-PUB-240120-4
- hoxb13a (homeobox B13a): (mislocalised anteriorly) hoxb13a<udc4/udc4> ZDB-PUB-240120-4; (decreased length) hoxb13a<udc4/udc4> ZDB-PUB-240120-4

Phenotype: caudal fin principal ray 1
Caudal principal ray that is the dorsalmost caudal principal ray of the caudal fin.
Identifier: ZFA:0005512
Synonyms: caudal principal lepidotrichium 1 ; caudal principal ray 1 
Parent terms: is a caudal fin principal ray
